Organism: Homo sapiens
Source: Harmonizome dataset DISEASES Text-mining Gene-Disease Association Evidence Scores
Set type: disease
Association: gene-disease associations from automated text-mining of biomedical literature
Measurement: association by text-mining

Genes (227):
THPO, MPL, ITGA2B, HP, HPR, CD79A, PIGA, ITGB3, PSMG3, CD4, GET1, ADAMTS13, RHD, RHCE, CD47, F8, KEL, CD52, SIRPA, GPR156, CD5, POU2F3, VWF, SLC4A1, F3,
GYPE, CD19, NAAA, ITGA2, IGHV3-11, PIGG, FOXG1, CD40LG, TNFSF13B, IFNA2, PPBP, CHAD, IGHV4-59, MYH9, LSS, FCGR1A, PSMG4, SERPINB6, CD55, HPSE2, CR1, RHOD, FCGR2C, FOXP3, TBX21,
PKLR, GATA3, IGHV4-39, IL18BP, APOH, TRIM37, PKM, SELP, ALB, F2, EPSTI1, ATP12A, ATP4A, IL2, FASLG, EPB41, ABO, FCGR2A, IFNA1, CD3G, CBLIF, IFRD1, SYK, DDX42, GP1BB,
CLNS1A, CD59, PLAC8, IGHV5-51, POMP, CD40, INTS8, IL6, POMC, CD80, NCAM1, HLA-A, IL11, SLC5A8, CD34, PIGM, TBX3, SIGLEC7, TGFB1, MTSS1, CTLA4, FYB1, PROS1, DNMT3B, TRIAP1,
WAS, GP1BA, PNP, IL4, RNF112, HLA-C, C3, IL10, KRT83, CD38, IL2RA, GRB2, GCH1, MIR186, CD163, C1S, GYPA, DEFA3, IGH, IGHV1-69, PFDN4, CLEC3A, CLEC2B, STIM1, FUT1,
CT45A1, IGHV3-21, HGS, CLEC10A, CD96, PF4, DNMT3A, PRMT2, POLR1D, ACP3, IL18, GP9, G6PD, GYPC, CTPS1, ALPG, ALPP, ALPL, DNASE1L3, EPO, IFI27, FCGR2B, SMARCAL1, CD79B, IGLV9-49,
IFNG, SBF2, TFRC, CD69, GATA2, RAN, CD36, TCN2, DPT, CCNC, CRP, CD86, MBD1, KRT84, IL3, IDS, B2M, TNF, IGKV3-20, GP6, KAT8, BCAM, SLCO2B1, PTPRC, HOXB4,
SH2D1A, THBD, IL2RB, B3GAT1, OAT, HLA-DPB1, INSC, TINF2, CD72, UST, AIRE, SLC16A2, HLA-DRB1, SH3BP2, SERPING1, IL1RN, CYS1, LCK, BCO1, ABCG8, UBIAD1, ABCG5, AGO2, ADH5, MT3,
FKBP5, SLC3A2, PDLIM7, DGAT1, CFAP74, MIR19A, IFNB1, LCA10, PREB, IL6R, RAG2, BST2, DHCR24, RGMA, CYCS, C5, HYLS1, EPOR, LAG3, ORAI1, NR0B2, SERPINA2, CSF3, CP, SERPINC1,
CD22, ISG20

Set: autoimmune disease of blood
A hypersensitivity reaction type II disease that is the abnormal functioning of the immune system that causes your immune system to produce antibodies or T cells against cells and/or tissues in the blood. (Human Disease Ontology, DOID_0060050)
